Human Inh L5-6 SST C4orf26
Homo sapiens, Enrichr library Allen Brain Atlas 10x scRNA 2021

Set type: marker genes of a cell type
Resource: https://portal.brain-map.org/

Up-regulated or higher (519):
ARF1 ERP29 IDI1 MIF SF3B6 SBDSP1 PTPMT1 UBA52 KRAS PSME3 C1D RPS5 RAC1 ACLY JADE2 DYNLT3 EXD3 UBC HINT3 TMEM150C DTD1 GNG3 LIN7B RPS9 EHMT2
NUFIP2 FEZ1 H3-3B CACYBP LOC105371658 SMS TCP11L1 SAP18 SHC2 NARS1 MEGF8 HMGCS1 ESD DR1 PHOSPHO2-KLHL23 XRCC6 MYL6 NAP1L2 ARF3 SRP9 ADIPOR1 TPI1 PTOV1 TPGS2 NPM1
ATP5PF RTL8C TMEM127 CD81 SNU13 ATP6V0B PLA2R1 SNHG33 ZBTB21 B4GAT1 EIF4H PLEKHA3 CDS2 GABARAPL2 RPL41 EIF1AX PFKM OIP5-AS1 ELOB ARF5 MAGED2 MBOAT7 TMEM35A MMADHC EIF4G1
ACTR6 USP5 CEND1 CYTOR TUBB4B RIC8A TMEM47 MT-ND3 RTRAF DNAJB2 ZNF821 UBE2S BET1 FLYWCH2 CHMP5 RPN1 PPP2CA ARL2BP LOC105370133 PSMD2 TUBB2B RAB5B MED29 CISD2 SLBP
CEP170B RPSA2 CFAP91 NUB1 RAB3A RSBN1L AMIGO1 VPS28 BEX1 CFDP1 RPL14 KCTD2 PFDN4 VMA21 NCDN VSTM2L ENOX2 SMARCA5 RPS25 EAPP GSTP1 DNAJC10 TMEM230 EID1 HSPA9
TACC2 CDKN2D CCDC136 SC5D CLTB CFAP20DC-AS1 SPCS2 RGS11 CUTA STMN4 PGAP4 CERK TERF2IP NDUFB11 MED25 MMP24OS PRELID1 LRRTM1 TRAPPC4 MRPL57 PEX11B ATP5F1B KYAT3 GDI1 CHCHD2
SYNGR3 OBI1 SLC9A6 CNIH2 STUB1 MRPL18 PRRC2B C2CD2L ATP5MC2 KBTBD6 CLIP3 PSMA4 TMED10 TSPYL2 ATP6V1D TUBB L1CAM PLEKHB2 DYNC1LI1 RRAGA GNAI2 MYL12B TMEM9 FADS1 PHAX
KCTD7 SRD5A3 CTSD WBP2 UBE2N RPL23A LDHA NDUFS7 MUM1 DCTN3 NUDT21 NUDC CCAR2 PCYOX1 AP1M1 CTR9 CRMP1 SLITRK3 EEF1A2 RPL4 CDIP1 GPX4 ACHE B3GAT3 ATP5PD
SEZ6L2 PRDX1 PPP2CB TMEM130 RPL10 TCEAL7 PHB1 UBB TRAPPC5 RPS15A HYOU1 KHSRP PTPA HNRNPA0 ISOC1 LOC105373179 TCEAL3 HES4 SHISAL1 NUP205 LOC728392 DEGS1 HSBP1 BLOC1S2 HEATR6
ILF3-DT PAXX GET1 NRSN2 DMTN BANF1 NUCB1 PARK7 PPT1 ATP6AP2 OS9 PIK3CD TMBIM6 VDAC2 CCT8 CCT7 RPS13 SENP2 FBXL3 HCFC1R1 PPID CNIH1 TUBGCP4 CCT2 GPX1
ARX PRPF19 BRI3 KIAA1191 PEG10 CSPG5 COPS7A TRMT112 LYRM2 WDR82 COPB2 MAP1LC3B CTDNEP1 GRINA ZNF664-FAM101A CDKL2 SBDS DHX40 YIPF3 PNPLA8 PHF10 MRPS9 EDF1 CSNK2B ALKBH5
PAFAH1B2 SRP72 CEP250 RANBP6 ALDH2 RPL29 RHBDD2 SEPTIN6 HMCES IVNS1ABP RPLP0 GNAZ PRDX2 JPT1 TIMMDC1 FBXO17 ZNF770 HDGF CUEDC2 GABARAP SLC25A5 TSPYL1 LOC145783 PLXNC1 MOAP1
HPCAL4 MT-ND5 LAMTOR5 RSL24D1 VMA22 H2AZ2 RPL6 SNAPC5 RRM2B PTPRN NDN JUND CREBL2 BAIAP3 PIN4 MCFD2 ST13 SYN1 CYB5R3 MARCKS B3GALNT1 PRPF8 CLCN4 TM2D3 VWA5A
FAAP20 SAR1A ACTG1 SMIM14 SMARCAL1 DNAJB9 PHF2 VTI1B ARL6IP5 RPL13 STAT5B YTHDC1 MAPRE3 SLC32A1 GGNBP2 BCOR LOC105374013 DGUOK USP11 TSPYL4 FXR2 PPA1 PI4KB KLHDC2 CFAP97
ATP6V1G1 NBPF1 NAP1L3 VPS35 MSRB2 HAX1 H1-0 BTF3 CYP51A1 MAPK3 ALDOC ATP6V1F SLC25A4 SLC26A11 PNMA8A TKT SGTB RNF187 SRP14 FASN VDAC1 CSE1L TXN2 BAIAP2L1 TRAPPC1
PANX2 PIGX MTNAP1 TMA7 TGOLN2 KLHL12 RPL18 SMC2 HPS3 DNAJA1 ILF2 SLC41A3 MT-ND2 TWF1 GLO1 TUBB4A CCT6A SPINT2 USP16 CCDC148 TUBB3 NIPA2 POLA1 RANBP1 TCP1
GCSH HSPA8 POGK AP3M2 TMEM91 RPL39 PDIA2 MRFAP1 ENO1 CNDP2 BRIX1 C11orf87 SELENOK IFNAR1 TUFM ZNF678 AASDHPPT TIMM13 ABHD16A CFAP410 FAU IRF2BP2 RCHY1 CADM3 RAN
ARHGDIG EIF3F RSL1D1 TCEAL4 CAMK2N2 RNF167 FAM217B FBXL4 PSMB5 SPRYD3 SUMO3 GK5 CDKN1B TTC33 SOD1 C1orf216 COX8A DHPS PRKACA GSK3A EIF5 MYL6B METTL26 SPATA13 PPP2R5B
CCDC90B SRP68 SRSF8 CCT5 PDXP LOC101927805 PPP1CC RAB11FIP5 EI24 MAGEE1 IVD UBTD2 ADCYAP1R1 DNAJB12 THAP5 IPO5 CLTA PPP2R1A LINC01138 NAP1L4 TMEM219 IPO7 NUMA1 ATMIN IMPACT
ATXN7L3B HSPA5 TNPO3 RAB27A ADAR TRAPPC3 CTSF MMUT HDX SCOC VAT1L RAF1 ZNF197 MZT1 EIF4G2 COPE SLC1A4 SSU72 TMEM9B ANKRD50 TMEM59 RLIM CACNA2D2 ACVR2B PSMD8
SPCS1 KLHL1 ENOPH1 SUMO2 ZNHIT3 ZNF639 PCBP1 ACTR1A H1-10 TMEM237 THAP2 TPR HTATSF1 APH1B PRMT1 TBCB GABARAPL1 PGAM1 KLHL9

Down-regulated or lower (25):
SORCS3, ADCY2, PRKCB, TRMT9B, SHISA9, LRRTM3, ARAP2, ARHGAP12, GUCY1A2, GALNT18, ESRRG, FUT9, CNTN4, FOXP2, ZEB1, KCNJ3, PRKCA, SOX6, GABBR2, CADPS2, SV2B, SH3RF3, CAMK4, RBFOX3, KIAA1549L
